Organism: Homo sapiens
Source: Harmonizome dataset GeneRIF Biological Term Annotations
Set type: biological term
Association: gene-biological term associations from literature-supported statements describing functions of genes
Measurement: association by literature curation

Genes (7):
- ANXA1 (annexin A1)
- ANXA2 (annexin A2)
- ANXA4 (annexin A4)
- ANXA5 (annexin A5)
- ATP7A (ATPase copper transporting alpha)
- PRKACA (protein kinase cAMP-activated catalytic subunit alpha)
- S100A10 (S100 calcium binding protein A10)

Gene list: anx
